ZNF354B (zinc finger protein 354B)
Homo sapiens, ChEA3, Enrichr query co-occurrence library

Content: the 300 genes that most often appear with the factor in gene lists submitted for enrichment analysis

Co-occurring genes (299):
EGR1, FOS, COLEC11, NCOA3, BHLHE40, ZNF354A, THBS1, JUN, DDIT4, TXNIP, HHAT, BTG2, HOOK2, DUSP12, PDPK1, VSIG2, NFAT5, POLR2D, PCDHB16, ATF3, IFIT3, CCN1, FEM1C, GDF15, CCNT2,
RGS2, SLC22A5, CADPS2, HOOK1, CLK4, DLEC1, AURKB, KLF6, ARRDC3, CEBPD, DMTF1, LCOR, WSB1, MELTF, ZNF91, GADD45B, CPA4, DUSP5, PXDN, ABCA1, CD36, ZFP36, SERPINB8, INSIG1, CXCL10,
SYNE1, PGAP3, CELSR1, IER3, ITM2C, FMNL2, SLC7A5, KLF10, SMG1, FANCA, LRIG1, MRTFA, POLR1B, NR1D2, ZBTB20, PNISR, MKI67, CHD9, PIGU, MCM2, SRCAP, TTC14, KLF4, MLF2, POLR1G,
PKN1, NR4A1, PDK4, FOSB, OGT, PLK2, ZNF879, CDKN1A, TET2, NKTR, UGCG, ZNF638, ZBTB16, PAEP, ARHGAP42, LUC7L3, C3, LGALSL, GATM, CHAC1, VAV3, IFI44, SESN3, ADAT2, CCL5,
ZNF260, ZFHX3, GNPDA1, VEGFA, NFIB, ERRFI1, MYC, ABCB1, IFIT2, PRNP, FOSL2, ARID5B, KCTD12, ZNF566, CREBRF, SOCS3, SLC7A11, WEE1, ATRX, MAP3K1, SMIM29, DHX8, MTHFD2, HMOX1, RSAD2,
RUNX1, OSER1, CCN2, JUNB, CHD6, ADM, TENT5A, ZNF43, EFNA2, NPPC, FNBP4, BCL2L11, ZNF292, TINAGL1, ZFP14, CCND1, ATM, SGK1, DUSP6, CPEB4, ITGB8, EPHA4, PTGS2, NR4A2, OAS1,
RBM39, KDM6B, CHEK2, FZD9, PHLDA1, NFKBIZ, FSTL1, CHD7, ZBTB40, SOX4, ZNF267, N4BP2, PPP1R15A, ID3, ARRDC4, CREBZF, XRN1, POPDC1, CEP290, TRIB2, CD83, IL6ST, LGALS1, EPC1, TUBB6,
RESF1, DST, ZFP62, XAF1, PTGER4, ZNF180, MAP1B, PTP4A3, FMO4, ZBTB10, SAMD9L, ZFC3H1, HNRNPH1, NREP, EPHA2, SGK3, MDM4, BIRC3, GPBP1, DDX17, LONP1, DDR2, HNRNPU, ID1, CCDC146,
CXXC1, SOCS2, CCDC80, PMAIP1, KMT2A, ZNF420, PALD1, EPRS1, BAZ2B, INSL6, IFIH1, HSPA4L, LPAR1, GEM, KLF2, BRWD3, CITED2, TNFAIP3, B3GNT2, ETS2, COL5A2, BCAT1, MAT2A, MXD1, MDM2,
IGFBP3, ZNF12, IL6R, ZNF37A, ASNS, GADD45A, JMJD1C, DNAJB9, MIER3, TNRC6B, ZNF184, ZNF302, NR3C1, KLF7, SNAI1, PRKCSH, MAP4K5, FBF1, USP18, ARGLU1, RRM2, PGF, SENP7, ADAMTS1, ZNF107,
SLC2A1, CA2, SEMA3C, TMEM106B, ATAD5, ARID4A, PTPN18, NFIL3, ZFP36L2, KIF20B, ZNF280D, RSRP1, PLPPR3, PER2, IRS1, RGS1, SLC27A2, BACH2, PPM1K, STC2, COL1A1, RHOB, EGLN3, MAX, ARID4B,
HBEGF, ZNF514, ZNF493, ZNF567, CTDSP2, PPIP5K2, CYP21A2, STAT4, ZDBF2, ASPM, HECA, CASP8AP2, HAUS3, RORA, CADM1, FADS1, PRPF39, ERO1B, GATD3, ARHGAP26, STARD4, RNF213, ZNF606, RGS16
